# Leukemia

Organism: Homo sapiens
Source: Enrichr library Jensen DISEASES
Set type: genes associated with a disease
Resource: http://diseases.jensenlab.org/

Genes (11):
- ELMO1 (engulfment and cell motility 1)
- GATA3 (GATA binding protein 3)
- IL15 (interleukin 15)
- LMBRD2 (LMBR1 domain containing 2)
- MAML2 (mastermind like transcriptional coactivator 2)
- NCOA3 (nuclear receptor coactivator 3)
- NOX3 (NADPH oxidase 3)
- PRMT3 (protein arginine methyltransferase 3)
- SPATS2L (spermatogenesis associated serine rich 2 like)
- ST8SIA6 (ST8 alpha-N-acetyl-neuraminide alpha-2,8-sialyltransferase 6)
- WDR11 (WD repeat domain 11)
